Gene set: Childhood Burkitt Leukemia
Species: Homo sapiens
Database: Harmonizome dataset DisGeNET Gene-Disease Associations
Link: https://www.disgenet.org/browser/0/1/0/C0279582
Set type: disease
Association: gene-disease associations curated from genetic association studies
Measurement: genetic association by data aggregation from genome-wide association and other genetic association studies

Genes (10):
KMT2A ABL1 CASP1 IGH CD34 CES2 MTTP MYC MS4A1 KRT20
